Set: MP_BEHAVIORAL_DEVELOPMENTAL_DELAY
Species: Mus musculus
Database: MSigDB 2026.2.Mm, Mammalian Phenotype Ontology
Description: late onset of the appearance or disappearance of a behavior or behavioral milestone during the development of an organism compared to controls
Exact source: MP:0021165

Members (7):
- Kif4 (kinesin family member 4)
- Camkmt (calmodulin-lysine N-methyltransferase)
- Tubb4a (tubulin, beta 4A class IVA)
- Rnd3 (Rho family GTPase 3)
- Hmbs (hydroxymethylbilane synthase)
- Hnrnpu (heterogeneous nuclear ribonucleoprotein U)
- Otud7a (OTU domain containing 7A)
